# ectopia lentis with ectopia of pupil

Organism: Homo sapiens
Source: Alliance of Genome Resources disease annotations
Evidence codes: IAGP association of genotype and phenotype; IEA electronic annotation

An eye disease characterized by displacement of the lenses and the pupils in association with other ocular anomalies that has material basis in homozygous or compound heterozygous mutation mutation in the ADAMTSL4 gene on chromosome 1q21.2.

Associated genes (1):
- ADAMTSL4 (ADAMTS like 4): implicated, IAGP | implicated via orthology, IEA based on adamtsl4 (Dre)

Identifier: DOID:0111648
Synonyms: ectopia lentis et pupillae
Parent terms: is a autosomal recessive disease; is a pupil disease; is a Ectopia Lentis
